microRNA set: intracellular calcium activated chloride channel activity
Species: Mus musculus
Database: miEAA, miRPathDB GO Molecular function mature

microRNAs (8):
- mmu-miR-148a-3p
- mmu-miR-148b-3p
- mmu-miR-152-3p
- mmu-miR-1927
- mmu-miR-1933-3p
- mmu-miR-1960
- mmu-miR-582-5p
- mmu-miR-7a-5p
